# Translation initiation complex

Organism: Homo sapiens
Source: Enrichr library Jensen COMPARTMENTS
Set type: proteins located in a subcellular compartment
Resource: http://compartments.jensenlab.org/

Genes (265):
DPP9, RPS21, PAIP1, CTBS, STARD3NL, VARS1, TNRC6A, EIF3A, USP17L24, LARP6, EIF3E, NCBP1, IFNGR2, EIF4G3, DNAAF4, DDX19B, COPS4, MTHFD1L, ETF1, ATP7A, RPS15, NOB1, MYC, WFS1, DDX20,
NF1, ELF2, ABCE1, PRMT8, USP17L2, USF1, RALY, PPP1R15B, EIF3K, CSDE1, RRM1, NIT2, METAP2, MSL2, TARS2, PTBP3, ARHGEF9, KCNK10, BAG1, CCND1, TRU-TCA1, EIF3D, AKT1, RPS25, BCYRN1,
AFF3, LTA4H, EEF2, ART1, PUS10, TARS1, EIF4H, PABPC5, EIF1, RNASEL, NOAZFP, DPP8, ABCB9, 18S, KCNK2, POLR3D, IFNA17, ZNF692, ATP6V1E1, EIF4E, EIF4G2, IMPA2, PAIP2, ELAC1, MCL1,
KCNA7, RHEB, PER3, MTIF3, EIF6, EIF5, CYP4F2, ATP6V0B, EIF2B3, ZC3H12D, EIF2D, TARS3, HLCS, UPF1, FTSJ3, UPF3A, LSM1, EIF2AK4, DDX3X, KCNIP4, RIOK2, PRLHR, EIF3J, TRIM25, UTP3,
EIF3L, MFAP5, EIF3M, MIF4GD, ATPAF1, HNRNPD, EIF2B4, NCBP2, EIF3I, COX15, PTPRR, EIF3H, CAMK2B, SBF1, SNORA72, USP17L28, ELAC2, EIF2AK1, GRSF1, SON, SPOCK1, CPA3, EIF1AX, SSB, NGDN,
GNAZ, ZSCAN1, PKP1, EIF4EBP3, SLC7A8, EPB41, UPF3B, PABPC1L, OLFM4, RPS6, USP17L30, SELENOK, SLC34A3, EIF4EBP1, SP1, G3BP1, EEFSEC, PSMD11, NOM1, COMT, LTV1, AIF1, BRSK2, PTBP2, PARG,
CPOX, EIF4ENIF1, FUBP1, CDC123, GRHL1, TSC2, PHLPP1, GZMA, ABCF1, PDCD4, MKNK1, PPM1G, METTL18, THBS3, RPS3, USP17L27, GLDC, TIA1, ENDOV, MRI1, GEMIN4, EIF2S2, PGA5, TENT2, EIF4B,
TSFM, EIF2B2, USP17L29, TXNRD3, ETV4, PPRC1, GCN1, EIF3G, FALEC, LPP, MAN2C1, PLEKHG4, RALGAPB, EIF4A1, RBM8A, MARS2, RBM14-RBM4, EEF2K, AGXT, ATP6V1E2, RNASEH2A, RPS6KA1, CEBPB, FPGS, SLC25A25,
RBM4, MTOR, RPL23A, USP17L26, EIF2S1, TMPRSS9, EIF4EBP2, PFDN6, VARS2, YARS1, PFDN4, RPS5, YBX1, EIF4A3, AMN, HRAS, PHLPP2, GPRC5A, MARS1, SARS1, EIF3B, FTSJ1, RBMS2, SLC23A1, EIF5B,
CR1, TRIT1, EIF2S3, MKNK2, EIF4G1, ATP1B3, EIF3C, STAU1, EIF4E2, MAP2K7, CTIF, PABPC4, GNRHR2, RPL35, PKD1L2, YARS2, GCDH, PTBP1, TRUB1, RPS6KB1, SHMT2, PIM1, PKD1L1, EIF4A2, EIF2B5,
KCNMB1, EIF2B1, PABPC1, USP17L25, CYFIP1, KRTAP1-1, GZMM, MTPAP, PKP3, EIF3F, TBC1D1, CTTNBP2, DHX29, GLE1, GEMIN5
